prostate carcinoma
Mus musculus, Alliance of Genome Resources disease annotations

A prostate cancer that has material basis in abnormally proliferating cells derives from epithelial cells.

Identifier: DOID:10286
Synonyms: carcinoma of prostate
Parent terms: is a prostate cancer; is a carcinoma
Child terms with annotated genes: castration-resistant prostate carcinoma (13); prostate adenocarcinoma (34); prostate carcinoma in situ (37)
Evidence codes: IEA electronic annotation

Associated genes (40):
- Akt2 (Akt serine/threonine kinase 2): implicated via orthology, IEA based on AKT2 (Hsa)
- Angpt1 (angiopoietin 1): marker via orthology, IEA based on ANGPT1 (Hsa)
- Atf4 (activating transcription factor 4): implicated via orthology, IEA based on ATF4 (Hsa)
- Azgp1 (alpha-2-glycoprotein 1, zinc): implicated via orthology, IEA based on AZGP1 (Hsa)
- Bad (BCL2-associated agonist of cell death): marker via orthology, IEA based on BAD (Hsa)
- Bax (BCL2-associated X protein): marker via orthology, IEA based on BAX (Hsa)
- Bcl2l1 (BCL2-like 1): implicated via orthology, IEA based on BCL2L1 (Hsa)
- Bcl2l14 (BCL2 like 14): marker via orthology, IEA based on BCL2L14 (Hsa)
- Bmp2 (bone morphogenetic protein 2): marker via orthology, IEA based on BMP2 (Hsa)
- Bmp4 (bone morphogenetic protein 4): marker via orthology, IEA based on BMP4 (Hsa)
- Casp6 (caspase 6): marker via orthology, IEA based on Casp6 (Rno)
- Cdk13 (cyclin dependent kinase 13): implicated via orthology, IEA based on CDK13 (Hsa)
- Cga (glycoprotein hormones, alpha subunit): marker via orthology, IEA based on CGA (Hsa)
- Chi3l1 (chitinase 3 like 1): marker via orthology, IEA based on CHI3L1 (Hsa)
- Crkl (Crk like proto-oncogene, adaptor protein): marker via orthology, IEA based on CRKL (Hsa)
- E2f5 (E2F transcription factor 5): implicated via orthology, IEA based on E2F5 (Hsa)
- Eif3h (eukaryotic translation initiation factor 3, subunit H): implicated via orthology, IEA based on EIF3H (Hsa)
- Ghrh (growth hormone releasing hormone): marker via orthology, IEA based on GHRH (Hsa)
- Hdac2 (histone deacetylase 2): marker via orthology, IEA based on HDAC2 (Hsa)
- Hdac3 (histone deacetylase 3): marker via orthology, IEA based on HDAC3 (Hsa)
- Hmbs (hydroxymethylbilane synthase): marker via orthology, IEA based on HMBS (Hsa)
- Igf1r (insulin-like growth factor I receptor): marker via orthology, IEA based on Igf1r (Rno)
- Inha (inhibin alpha): implicated via orthology, IEA based on INHA (Hsa)
- Jun (Jun proto-oncogene, AP-1 transcription factor subunit): marker via orthology, IEA based on JUN (Hsa)
- Met (met proto-oncogene, receptor tyrosine kinase): marker via orthology, IEA based on MET (Hsa)
- Mgp (matrix Gla protein): marker via orthology, IEA based on MGP (Hsa)
- Mki67 (antigen identified by monoclonal antibody Ki 67): implicated via orthology, IEA based on Mki67 (Rno)
- Mmp7 (matrix metallopeptidase 7): implicated via orthology, IEA based on Mmp7 (Rno)
- Nme1 (NME/NM23 nucleoside diphosphate kinase 1): marker via orthology, IEA based on NME1 (Hsa)
- Pdgfd (platelet-derived growth factor, D polypeptide): marker via orthology, IEA based on PDGFD (Hsa)
- Plk1 (polo like kinase 1): marker via orthology, IEA based on PLK1 (Hsa)
- Prkca (protein kinase C, alpha): implicated via orthology, IEA based on PRKCA (Hsa)
- Sars1 (seryl-tRNA synthetase 1): marker via orthology, IEA based on SARS1 (Hsa)
- Skp2 (S-phase kinase-associated protein 2): implicated via orthology, IEA based on SKP2 (Hsa)
- Spint1 (serine protease inhibitor, Kunitz type 1): marker via orthology, IEA based on SPINT1 (Hsa)
- Spp1 (secreted phosphoprotein 1): implicated via orthology, IEA based on SPP1 (Hsa)
- Stat3 (signal transducer and activator of transcription 3): implicated via orthology, IEA based on STAT3 (Hsa)
- Stat6 (signal transducer and activator of transcription 6): implicated via orthology, IEA based on STAT6 (Hsa)
- Tmbim6 (transmembrane BAX inhibitor motif containing 6): marker via orthology, IEA based on TMBIM6 (Hsa)
- Trp73 (transformation related protein 73): marker via orthology, IEA based on TP73 (Hsa)

Further genes annotated to more specific terms (79):
Adipoq Adipor1 Akr1c12 Akr1c13 Akr1c14 Akr1c18 Akr1c19 Akr1c20 Akr1c21 Akr1c6 Akr1cl Akt1 Akt3 Amacr Apex1 Ar Areg Atm Aurka Aurkb Bin1 Braf Btg2 Camk2n1 Carm1
Ccnb1 Ccne2 Cd9 Cdkn1b Chd1 Clu Creb3l4 Csf1r Cyp19a1 Esr1 Esr2 Fgf2 Fgf6 Fgf8 Flt1 Fzd4 Grb2 Gstp1 Gstp2 Hdac1 Igf1 Ikbkb Ilk Insr Kdr
Lef1 Lrp1 Map2k1 Map2k4 Map2k6 Map2k7 Mapk1 Myc Ncoa2 Nfkbia Nuf2 Pam Pdgfa Pdgfra Phb1 Pik3cb Prkcq Prss8 Ptgs2 Raf1 Rela Rxra Slc30a4 Smad4 St14
Stat1 Stat5a Timp4 Trp63
